Organism: Homo sapiens
Source: miEAA, NPInter mature

microRNAs (4):
hsa-miR-133b, hsa-miR-223-3p, hsa-miR-382-5p, hsa-miR-760

microRNA set: NONHSAG027278
